GO term: phospholipid binding
Species: Canis lupus familiaris
Database: Gene Ontology annotations
Description: Binding to a phospholipid, a class of lipids containing phosphoric acid as a mono- or diester.
Identifier: GO:0005543
Parent terms: is a lipid binding
Child terms with annotated genes: phosphatidylserine binding (56); calcium-dependent phospholipid binding (49); 1-phosphatidylinositol binding (8); phosphatidylethanolamine binding (6); phosphatidylcholine binding (24); GPI anchor binding (3); lysophosphatidic acid binding (8); phosphatidic acid binding (11); phosphatidylglycerol binding (10); phosphatidylinositol phosphate binding (132); ceramide 1-phosphate binding (4)
Aspect: molecular function
Evidence codes: IBA biological aspect of ancestor; IEA electronic annotation; IMP mutant phenotype; ISS sequence or structural similarity

Genes annotated directly (4):
- SEC61G (SEC61 translocon subunit gamma): enables, IMP PMID:8942632
- PLEKHA2 (pleckstrin homology domain containing A2): enables, IBA
- ARHGAP35 (Rho GTPase activating protein 35): enables, ISS; IEA
- APOC3 (apolipoprotein C3): enables, IEA; IBA

Genes annotated directly: enables, IBA; IEA (21):
MTSS2 GLE1 SYT14 PICK1 NUP35 PLA2G2E BIN2 PACSIN2 PLA2G2D APOA1 ENTHD1 APOM PLA2G10 PLA2G2F PLA2G2C NUP62 PLA2G1B APOA4 CLINT1 EPN1 APOA5

Genes annotated directly: enables, IEA (53):
- A0A8I3MMD7
- AGAP1 (ArfGAP with GTPase domain, ankyrin repeat and PH domain 1)
- AMPH (amphiphysin)
- ANXA9 (annexin A9)
- APOA2 (apolipoprotein A2)
- APOB (apolipoprotein B)
- APOE (apolipoprotein E)
- APOH (apolipoprotein H)
- ARFIP1 (ADP ribosylation factor interacting protein 1)
- ARFIP2 (ADP ribosylation factor interacting protein 2)
- ARHGAP44 (Rho GTPase activating protein 44)
- BAIAP2L2 (BAR/IMD domain containing adaptor protein 2 like 2)
- BIN1 (bridging integrator 1)
- BSCL2 (BSCL2 lipid droplet biogenesis associated, seipin)
- CPTP (ceramide-1-phosphate transfer protein)
- DYSF (dysferlin)
- EPDR1 (ependymin related 1)
- EPN2 (epsin 2)
- EPN3 (epsin 3)
- F10 (coagulation factor X)
- HIP1 (huntingtin interacting protein 1)
- HIP1R (huntingtin interacting protein 1 related)
- JAG1 (jagged canonical Notch ligand 1)
- MTSS1 (MTSS I-BAR domain containing 1)
- MYOF (myoferlin)
- NR5A2 (nuclear receptor subfamily 5 group A member 2)
- NUP62CL (nucleoporin 62 C-terminal like)
- OPHN1 (oligophrenin 1)
- PACSIN1 (protein kinase C and casein kinase substrate in neurons 1)
- PACSIN3 (protein kinase C and casein kinase substrate in neurons 3)
- PICALM (phosphatidylinositol binding clathrin assembly protein)
- PLA2G5 (phospholipase A2 group V)
- PON1 (paraoxonase 1)
- PREX1 (phosphatidylinositol-3,4,5-trisphosphate dependent Rac exchange factor 1)
- PRKCI (protein kinase C iota)
- PSAP (prosaposin)
- PSD (pleckstrin and Sec7 domain containing)
- PSD2 (pleckstrin and Sec7 domain containing 2)
- PSD4 (pleckstrin and Sec7 domain containing 4)
- RASA2 (RAS p21 protein activator 2)
- RASA4B (RAS p21 protein activator 4B)
- SLC9A1 (solute carrier family 9 member A1)
- SNAP91 (synaptosome associated protein 91)
- SNCA (synuclein alpha)
- SPTB (spectrin beta, erythrocytic)
- SPTBN1 (spectrin beta, non-erythrocytic 1)
- SPTBN2 (spectrin beta, non-erythrocytic 2)
- SYT16 (synaptotagmin 16)
- SYTL4 (synaptotagmin like 4)
- SYTL5 (synaptotagmin like 5)
- UNC13A (unc-13 homolog A)
- UNC13B (unc-13 homolog B)
- UNC13C (unc-13 homolog C)

Further genes annotated to more specific terms (229):
A0A8I3M9M7, A0A8I3MNU4, A0A8I3MZ70, A0A8I3N425, A0A8I3N543, A0A8I3N7J8, A0A8I3NEP4, A0A8I3P130, A0A8I3PMR6, A0A8I3PQW5, A0A8I3S2R9, A0A8I3S7N3, ABCA1, ACTN2, ADAP1, ADAP2, ADGRB1, AMER1, AMER2, AMER3, ANKFY1, ANXA1, ANXA10, ANXA11, ANXA13,
ANXA2, ANXA3, ANXA4, ANXA5, ANXA6, ANXA7, ANXA8L1, APPL1, APPL2, ARAP1, ARAP2, ARAP3, ARHGAP32, ARHGAP9, ARRB1, ARRB2, ATG2A, ATG2B, ATP13A2, ATP8B1, AVIL, BBS5, BTK, C1QA, C1QC,
C2CD5, CAPG, CAVIN2, CGAS, CHMP2A, CHMP3, CIDEA, CLEC19A, CLN6, CLVS1, CLVS2, CPNE2, CPNE3, CPNE4, CPNE5, CPNE7, CPNE8, CPNE9, CYTH3, DENND1A, DENND1B, DENND1C, EEA1, ESYT1, ESYT2,
ESYT3, EXOC1, EXOC7, FCHO2, FCHSD1, FCHSD2, FERMT2, FGD2, FLII, FRMPD4, GABARAP, GAP43, GAS6, GBF1, GLTP, GLTPD2, GOLPH3, GOLPH3L, GPAA1, GPR119, GPR12, GRAMD2A, GSDMA, GSDMC, GSDMD,
GSDME, GSN, HAVCR1, HMGB1, IQGAP1, JCHAIN, JPH2, KCNJ1, KCNJ2, KCNQ1, KRIT1, LANCL2, LDLRAP1, LOC100687983, LOC119868814, LOC119873296, LOC489080, LPAR1, LPAR4, MAP1LC3C, MAPKAP1, MFGE8, MICALL1, MYO10, MYO1G,
NCF4, OGT, OSBP, OSBPL10, OSBPL5, PCYT1A, PCYT1B, PHLDA2, PHLDA3, PIGT, PIGU, PIRT, PITPNA, PITPNB, PITPNC1, PITPNM2, PITPNM3, PLA2G4A, PLA2G4B, PLA2G4D, PLA2G4E, PLA2G4F, PLCD1, PLEKHA3, PLEKHA4,
PLEKHA5, PLEKHA8, PLEKHN1, PNPLA3, PPT1, QTRT1, RAB35, RACGAP1, RAG2, RASGRP1, RCSD1, RPE65, RS1, RUBCN, RUBCNL, RUFY4, SAP30L, SCARB2, SCIN, SDCBP2, SERPINA5, SESTD1, SH3PXD2B, SMPD3, SNX10,
SNX11, SNX12, SNX13, SNX14, SNX18, SNX20, SNX21, SNX22, SNX24, SNX27, SNX3, SNX4, SNX9, SPATA18, STOML2, STXBP6, SVIL, SYT1, SYT10, SYT11, SYT12, SYT13, SYT2, SYT3, SYT4,
SYT5, SYT6, SYT7, SYT8, TECPR1, THBS1, TLN1, TPCN1, TPCN2, TPP1, TULP1, TWF2, UCP1, UQCC3, VEPH1, VIL1, VILL, VPS36, WASHC2C, WDFY3, WDR45B, WIPI1, WIPI2, ZFYVE1, ZFYVE16,
ZFYVE19, ZFYVE26, ZFYVE28, ZFYVE9
